PPARG 19300518 ChIP-PET 3T3-L1 Mouse
Mus musculus, Enrichr library ChEA 2022

Study: PMID:19300518
Set type: target genes near binding peaks of a transcription factor in ChIP experiments
Resource: https://maayanlab.cloud/chea3/

Genes (191):
Ech1, Pgm2, Anxa8, Acsl1, Casp8, Nr1h3, Gcc1, Mlycd, Lipe, Lpl, Pbx3, Chpt1, Mrpl1, Ltc4s, Slc5a6, Rras, Rin1, Mad2l1, Agt, Cuedc1, Kpnb1, Mpdu1, Dnaja3, Sncg, Etfb,
Acbd4, Aox1, Tagln2, Bcat2, Rbpms, Fabp4, Trappc4, Nos3, Pank1, Pfkfb3, Alad, Acaa1a, Igfals, Orm2, Cox15, Atp1a2, Bag4, Eno2, Foxj2, Trim29, Smad6, Cops7b, Etv3, Sdhc, Aldoa,
S100a8, Pex16, Hspb8, Thrsp, Fads2, Nfat5, Fgf10, G0s2, Lzic, Mcm2, Ndufs7, Immt, Gpr85, Rps19, Cd36, Scarb1, Hp, Hadhb, Aco2, Chst2, Ormdl3, Ndufv1, Scarb2, Mvk, Tank, Efna5,
Slc9a6, Slc1a5, Ubd, Xbp1, Vegfa, Chic2, Cycs, Pon2, Mmab, Hoxa4, Lep, Pim3, Acad8, Xrcc1, Etfdh, Apoc1, Pdzrn3, Stat5a, Shox2, Hsd11b1, Gng2, C3, Por, Acads, Negr1,
Cox5a, Xrcc3, Acadm, Thbd, Fah, Hoxa2, Cdca4, Pus1, Cidec, Hacl2, Retn, Dbi, Osbpl5, Mrpl38, Mgst1, Cldn15, Smoc1, Cdk10, Sult1a1, Rps6ka4, Pnpla2, Gpd1, Mcph1, Acaa2, Sema3f,
Ube2s, Aldh3a1, Top2a, Dgat1, Abca2, Hpgd, Ube2i, Efnb2, Bcl2l13, Adrb3, Ciz1, Fasn, Eno3, Angptl4, Ak2, Cpt2, Uck1, Sh3bp1, Pparg, Jak3, Acadl, Sertad2, Idh1, Mrpl16, Tnip1,
Ube2n, Rcl1, Atpaf2, Ssbp3, Zfyve21, Mgst2, Ets2, Sod1, Pex14, Cs, Smarca4, Gpd2, Coq7, Cebpa, Acadvl, Pdxp, Homer3, Kcnk3, Cav2, Ddit3, Acat2, Rhob, Mgat4b, Aqp7, Sfxn1,
Fcgr4, Fgfrl1, Nsmaf, Cd47, Ywhab, Adcy6, Rhoj, Pus3, Erp29, Golga2, Dolpp1, Pemt, Tes, Mlf2, Emilin1
